TAVABOROLE
Homo sapiens, Probes & Drugs

Targets (7):
- CDC60: biochemical pActivity 5.18
- TERG_01112: inhibitor; drug target
- PDE3A (phosphodiesterase 3A): biochemical pActivity 4.85
- CA2 (carbonic anhydrase 2): biochemical pActivity 6.33
- CA1 (carbonic anhydrase 1): biochemical pActivity 5.7
- CAN2: biochemical pActivity 7.05
- NCE103: biochemical pActivity 7.14
